# GOBP_REGULATION_OF_LIPOPROTEIN_METABOLIC_PROCESS

Organism: Homo sapiens
Source: MSigDB 2026.2.Hs, GO biological process

regulation of lipoprotein metabolic process

Members (16):
ANGPTL8, APOD, ATG101, ATG13, DGAT2, HHATL, ITGAV, ITGB3, LEP, PIK3C3, RAB3GAP1, RAB3GAP2, RABL3, RB1CC1, SVIP, ULK1

Exact source: GO:0050746
